microRNA set: PAX8
Species: Homo sapiens
Database: miEAA, miRTarBase mature

microRNAs (10):
hsa-miR-8068, hsa-miR-7114-3p, hsa-miR-1180-5p, hsa-miR-199b-5p, hsa-miR-1252-5p, hsa-miR-199a-5p, hsa-miR-100-3p, hsa-miR-345-5p, hsa-miR-3200-5p, hsa-miR-146b-5p
